Organism: Bos taurus
Source: Gene Ontology annotations
Aspect: biological process
Further genes annotated only to more specific terms: 556
Evidence codes: IBA biological aspect of ancestor; IEA electronic annotation; IMP mutant phenotype; ISS sequence or structural similarity

Genes annotated directly (7):
- SLC19A1 (solute carrier family 19 member 1): involved in, IMP PMID:10787414
- PKD2 (polycystin 2, transient receptor potential cation channel): involved in, ISS
- SLC22A6 (solute carrier family 22 member 6): involved in, IEA; IBA; ISS
- RHAG (Rh associated glycoprotein): involved in, ISS
- SLC22A16 (solute carrier family 22 member 16): involved in, IEA; ISS; IBA
- ABCG2 (ATP binding cassette subfamily G member 2): involved in, IEA; ISS
- SLC39A14 (solute carrier family 39 member 14): involved in, IEA; ISS

Genes annotated directly: involved in, IEA (517):
SLC25A24, LOC518422, SLC25A41, SLC25A36, LOC100337390, TMEM184B, LOC531152, SLC7A11, SFXN5, CLCN3, SLC17A6, SLC8A1, SLC25A30, GJC1, HVCN1, LOC528332, CYB561D2, SLC18A1, KCNQ4, SLC25A27, TRPA1, SLC25A29, SLC2A1, KCNA3, SLC46A3,
CACNA1E, SLC39A10, GJB6, SLC6A2, ABCA3, SLC30A9, SFXN2, LOC107131271, MFSD2A, KCNA1, SLC40A1, ABCA9, LOC112442378, ABCC6, SLC17A1, A0AAA9TEL7, ATP8B1, BCL2L2, CYB561D1, SLC47A1, AQP8, TRPV5, SLC25A11, SLC8A3, SLC33A2,
KCNC1, SFXN3, CNNM1, KCNH2, SCN10A, GJB3, SLC16A3, KCNA7, SLC5A8, MIP, KCNH7, SLC39A6, MFSD1, RALBP1, A0A3Q1MN65, LOC506670, SLC12A7, KCNA10, SLC7A1, SLC9C1, SPNS2, ABCC9, SLC30A3, SLC35B1, KCND2,
SLC7A14, C6, SLC30A10, ATP13A2, GJC2, SLC39A12, FLVCR1, TRPM4, SLC26A4, SLC23A2, SLC25A44, LOC100296627, A0AAA9S9T4, RYR3, ABCC1, CLCNK, SLC25A42, SLC7A2, SLC22A5, GJB2, SLC30A4, KCNG2, TMEM266, CACNA1F, TRPM1,
KCNH4, LOC618733, SCN2A, SLC35F1, CATSPER1, KCND1, SLC16A11, SLC13A2, SLC5A9, SLC39A9, SLC7A6, SLC24A4, LOC112442379, AQP5, LOC101906567, LOC112442239, SLC5A11, GJA4, KCNQ2, ABCA7, SLC5A1, SLC16A12, ABCA2, TPCN2, SLCO1C1,
SLC25A48, ABCA6, SLC35F6, CNNM2, VDAC1, GJD2, SLC12A6, ITPR1, SLC2A9, SLC25A13, AQP11, SLC7A3, SLC25A1, LOC617141, CACNA1S, TAP2, SLC25A31, SLCO1A2, SLCO2A1, CATSPER4, LRP6, LOC513941, SLC2A11, LOC509911, ABCA16,
AQP2, SLC16A8, SLC60A1, LOC514257, C7, CLCN2, SLC25A21, ABCB10, SLC75A1, SLC22A15, SLC29A4, TRPV3, A0A3Q1ME66, SLC25A23, SLC39A3, SLC2A3, SLC26A7, SLC4A3, CYBRD1, SLC30A7, SLC15A2, PANX2, CLCN6, SLC17A2, SLC25A14,
TRPC5, SLC25A6, SV2C, SLC17A5, TRPV4, LOC100847574, SLC22A23, BEST1, SLC25A25, SCN11A, LOC615258, ABCA10, SLC22A4, SLC37A1, LOC104968422, SLC5A10, RYR2, SLC39A8, SLC24A1, SLC5A4, KCNB2, SLC7A5, BCL2, SLC25A12, KCNV2,
KCND3, SLC25A4, ABCD2, AQP9, LOC132342101, ABCD3, SLC43A3, UCP2, SLC9A6, C8A, SLC51B, LOC527385, SCN5A, GJB4, SLC26A8, KCNH5, CATSPER3, GJB1, VDAC3, CNGA3, KCNQ1, SLC45A1, LOC100848700, SCN7A, SLC43A2,
SLC23A1, LOC789418, SLC26A1, LRRC8C, SLC39A11, SLC45A4, SLC16A2, SLC15A4, SLC2A12, AQP3, GJE1, TOMM40, CNNM4, HCN1, SLC26A11, A0AAA9RZ86, PANX3, GJA10, SLC51A, LOC509854, SLC44A4, SLC26A3, TRPV6, SLC22A10, HTR3A,
KCNA5, SLC18B1, TRPC4, OCA2, ABCG1, SLC12A2, SLC19A2, SLC12A3, TRPM2, SLC22A14, ITPR2, ABCA12, ABCB11, KCNC2, KCNU1, CACNA1B, SLC10A7, MPV17, SLC16A1, KCNG1, SCN8A, CNGA1, KCNC3, SLC17A7, SLC12A1,
SLC7A7, ABCB4, SLC5A7, KCNS2, A0AAA9TZ11, LOC528412, SCN4A, SLC26A6, SLC39A13, ABCC4, SLC9A7, SLC18A3, SLC67A2, SLC71A2, HCN3, GPR155, SV2B, SLC12A4, SLC16A5, LOC530689, SLC45A3, CACNA1I, SLC25A5, SLC25A40, MPEG1,
SLCO2B1, UCP3, SLC25A19, SCN9A, SLC12A5, A0A3Q1LRT3, SLC22A17, GJA8, SLC49A3, SLC8A2, SFXN1, SLC17A9, SLC7A9, SLC39A4, SLC2A10, SLC16A4, KCNMA1, SLC5A5, ABCA13, SLC24A5, GJA3, LOC510904, KCNQ5, AQP12, SLCO3A1,
KCNV1, SLC26A9, SLCO1B2, ABCB7, LOC514552, CLCN4, SLC39A7, SLC24A2, SLC5A12, SLC30A2, LOC504861, SLC37A3, SLC5A6, TMEM184C, SLC16A7, A0AAA9SJV2, GJC3, LOC107131273, SLC5A2, ABCA1, SLC25A10, KCNA4, SLC17A8, SLC7A8, SLCO4C1,
SLC7A4, SLC7A10, KCNH3, A0AAF6YHR7, GSDMD, A0AAA9TAB1, LOC538810, A0A3Q1MAH7, A0ABZ3NNR0, ABCC2, SLC17A3, SLC30A5, SLC2A5, TOMM40L, SLC26A10, SLC22A7, SLC25A17, SLC25A15, SLC2A8, CLDN17, SLC37A4, SPNS1, CACNA1G, MFSD8, SLCO4A1,
AQP1, SLC25A26, KCNB1, SLC15A3, SLC16A6, SLC12A8, CACNA1A, SLC9A3, SLC35B3, KCNA2, KCNA6, SV2A, CNGB3, HTR3B, SLC41A3, HCN2, LRRC8D, SLC23A3, CLCN7, SLC12A9, SLCO5A1, TAP1, SLC9A5, KCNH6, SLC67A1,
CFTR, SLC44A5, KCNAB1, BCL2L10, ABCB1, SCN1A, SLCO6A1, SLC39A1, SLC15A1, LOC518911, SLC37A2, CATSPER2, CYB561A3, SLC24A3, MGC139164, KCNS3, NALCN, SLC17A4, SLC39A2, AQP7, SLC13A1, SLC26A2, KCNS1, SLC25A45, CNGA2,
LOC515333, ABCA14, KCNQ3, TPCN1, SLC30A1, ABCG8, SLC9A8, ABCB6, SLC71A1, CALHM6, CLCN1, VDAC2, SLC25A43, SLC35F2, TPC3, KCNH1, GJB5, SFXN4, LRRC8B, LOC112442412, SLC43A1, A0A3Q1NM14, F1MV39, TRPV1, CALHM1,
SLC2A4, SLC4A2, LOC525820, SLC5A3, ABCA4, SLC9A4, CYB561, KCNH8, SLC16A9, CNNM3, SVOP, SLC16A13, SLC30A6, SLC39A5, SLC2A2, SLC9A1, SLC47A2, PANX1, TRPM3, SLC18A2, AQP4, ABCD1, GSDME, RYR1, ABCA5,
SLC9A9, SLC26A5, SLC35B2, SLC46A2, SLC16A10, HCN4, GJA9, SLC44A1, SLC30A8, SLC16A14, AQP10, SLC13A3, KCNG3, SLC22A31, CACNA1C, MGC138914, GJA5, SLC25A22, ABCD4, SLC9D1, ABCG4, C9, SLC9A2, KCNF1, BCL2A1,
CALHM3, LOC509034, UCP1, SLC35B4, CACNA1D, F1MIL7, SLC8B1, ATP13A3, CNGB1, SLC25A16, ITPR3, TMEM184A, CLCN5, KCNC4, SLC25A47, CNGA4, LOC520016

Genes annotated directly: involved in, IEA; IBA (40):
ABCC12, SLC44A2, SLC25A32, SLC22A11, ABCC11, ABCC3, LOC522784, LOC100299180, LOC521568, SLC46A1, SLC13A5, SLC22A8, LOC100337076, LOC526757, SLC9B2, LOC523126, ABCB9, ABCC5, ABCC8, SLC22A9, ABCB5, SLC22A1, SLC2A6, SLC22A3, ABCC10,
SLC9B1, LOC107131247, ABCB8, SLC22A2, SLC44A3, SLC13A4, SLC15A5, SLC2A13, LOC517475, SLC4A4, LOC519202, SLC22A20, LOC520237, SLC22A12, ABCC13

Genes annotated directly: involved in, IBA (16):
ABCG5, ATP13A1, ATP7B, MFSD2B, SLC35A3, SLC35A4, SLC35A5, SLC35D3, SLC35E2, SLC35E3, SLC35E4, SLC4A10, SLC4A5, SLC4A7, SLC4A8, SLC4A9

Shown not to apply (1):
- ATP1B4 (ATPase Na+/K+ transporting family member beta 4): involved in, ISS

GO term: transmembrane transport
The process in which a solute is transported across a lipid bilayer, from one side of a membrane to the other.
Identifier: GO:0055085
Synonyms: membrane transport
Parent terms: is a transport; is a cellular process
Child terms with annotated genes: sulfite transmembrane transport (1); amino acid transmembrane transport (91); xenobiotic transmembrane transport (7); nitrate transmembrane transport (1); nucleotide-sugar transmembrane transport (11); polyol transmembrane transport (7); carbohydrate transmembrane transport (37); monoatomic ion transmembrane transport (694); vacuolar transmembrane transport (10); carbon dioxide transmembrane transport (5); phosphate ion transmembrane transport (10); borate transmembrane transport (1); vitamin transmembrane transport (16); oligopeptide transmembrane transport (11); RNA import into mitochondrion (6); alkanesulfonate transmembrane transport (3); sodium-independent organic anion transport (8); azole transmembrane transport (13); xenobiotic export from cell (9); protein transmembrane transport (50); urea transmembrane transport (5); ammonium transmembrane transport (8); methylammonium transmembrane transport (2); purine-containing compound transmembrane transport (27); pyrimidine-containing compound transmembrane transport (14); hydrogen peroxide transmembrane transport (2); plasma membrane selenite transport (1); import across plasma membrane (113); export across plasma membrane (32); cytosol to Golgi apparatus transport (4); nucleoside transmembrane transport (8); nucleotide transmembrane transport (20); S-adenosyl-L-methionine transmembrane transport (1); polyamine transmembrane transport (5); sulfate transmembrane transport (12); carnitine transmembrane transport (4); O-acyl-L-carnitine transmembrane transport (1); carboxylic acid transmembrane transport (98); mitochondrial transmembrane transport (42)
